cytoplasmic side of endosome membrane
Macaca mulatta, Gene Ontology annotations

The leaflet of the endosome membrane that faces the cytoplasm, including any protein embedded in, attached to, or peripherally associated with it.

Identifier: GO:0010009
Synonyms: external leaflet of endosome membrane; external side of endosome membrane
Parent terms: is a cytoplasmic side of membrane; part of endosome membrane
Child terms with annotated genes: cytoplasmic side of early endosome membrane (2); cytoplasmic side of late endosome membrane (5)
Aspect: cellular component
Evidence codes: IEA electronic annotation

Genes annotated directly (1):
- MICALL1 (MICAL like 1): located in, IEA

Further genes annotated to more specific terms (7):
LITAF, LOC106995642, LITAFD, SNX5, CDIP1, RAB21, STARD3
